# PD083942

Organism: Homo sapiens
Source: Probes & Drugs

Targets (4):
- CTSB (cathepsin B): biochemical pActivity 5.21
- CTSK (cathepsin K): biochemical pActivity 4.81
- CTSL (cathepsin L): biochemical pActivity 4.93
- CTSS (cathepsin S): inhibitor; covalent; biochemical pActivity 9.15
